PMC11024688__F4
Homo sapiens, Harmonizome dataset PFOCR Pathway Figure Associations 2024

Kyoto Encyclopedia of Genes and Genomes (KEGG) pathway of the PI3K-AKT (A, B) and mitogen-activated protein kinase (MAPK) (C, D) signaling pathway was mapped by fold changes (Pathway Figure Optical Character Recognition, )

Study: PMC11024688
Link: https://pfocr.wikipathways.org/figures/PMC11024688__F4.html
Set type: pathway
Association: protein-pathway associations extracted from figures in published literature
Measurement: association by literature curation

Genes (19):
BAD, TRAF2, ELK1, MAX, BCR, JUND, TNF, RBL2, PTEN, DAXX, SYK, IRS1, RXRA, FLNA, MEF2C, EGF, MEI1, RHEB, TRADD
